Organism: Aspergillus nidulans FGSC A4
Source: Gene Ontology annotations
Aspect: molecular function
Evidence codes: IEA electronic annotation

Genes annotated directly (2):
- ANIA_01092 (glutamine amidotransferase subunit DUG3): enables, IEA
- ANIA_03459 (metallodipeptidase): enables, IEA

Further genes annotated to more specific terms (2):
- ANIA_10444 (gamma-glutamyltransferase)
- ANIA_03943

GO term: omega peptidase activity
Catalysis of the cleavage of non-standard peptide bonds releasing substituted amino acids such as pyroglutamate or cleave isopeptide bonds, such as many deubiquitinating enzymes.
Identifier: GO:0008242
Parent terms: is a peptidase activity
Child terms with annotated genes: pyroglutamyl-peptidase activity (1); glutathione gamma-glutamate hydrolase (2)
